# myeloproliferative neoplasm

Organism: Drosophila melanogaster
Source: Alliance of Genome Resources disease annotations
Evidence codes: IEA electronic annotation

A myeloid neoplasm that is characterized by a group of slow growing blood cancers in which large numbers of abnormal red blood cells, white blood cells, or platelets grow and spread in the bone marrow and the peripheral blood.

Associated genes (7):
- abs (abstrakt): implicated via orthology, IEA based on DDX41 (Hsa)
- aop (anterior open): implicated via orthology, IEA based on ETV6 (Hsa)
- Asx (Additional sex combs): implicated via orthology, IEA based on Asxl1 (Mmu), asxl1 (Dre)
- Cbl (Cbl proto-oncogene): implicated via orthology, IEA based on cbl (Dre)
- hop (hopscotch): implicated via orthology, IEA based on Jak2 (Mmu)
- Pvr (PDGF- and VEGF-receptor related): implicated via orthology, IEA based on PDGFRB (Hsa)
- Tet (Ten-Eleven Translocation (TET) family protein): implicated via orthology, IEA based on TET2 (Hsa)

Further genes annotated to more specific terms (10):
Calr, CG32271, CG33159, GATAd, Lnk, Myb, Snmp1, Snmp2, sphe, srp

Identifier: DOID:2226
Synonyms: chronic myeloproliferative disease; chronic myeloproliferative disorder; CMPD; CMPD, U; Myeloproliferative Neoplasms
Parent terms: is a myeloid neoplasm
Child terms with annotated genes: transient myeloproliferative syndrome (2); essential thrombocythemia (6); polycythemia vera (6)
